# negative regulation of cell death (GO:0060548)

Organism: Danio rerio
Source: FishEnrichr library GO Biological Process 2018
Set type: genes annotated to a Gene Ontology biological process

Genes (20):
- cyr61
- grinab (glutamate ionotropic receptor NMDA type subunit associated protein 1b)
- ptpn11a (protein tyrosine phosphatase non-receptor type 11a)
- ccn6 (cellular communication network factor 6)
- ntf3 (neurotrophin 3)
- ccn1l2 (cellular communication network factor 1, like 2)
- park7 (parkinson protein 7)
- ccn4a (cellular communication network factor 4a)
- impact (impact RWD domain protein)
- ccn5 (cellular communication network factor 5)
- ccsapb (centriole, cilia and spindle associated protein b)
- ccn2b (cellular communication network factor 2b)
- pacrg (PARK2 co-regulated)
- si:ch211-106h11
- ccn1l1 (cellular communication network factor 1, like 1)
- agr2 (anterior gradient 2)
- ccn2a (cellular communication network factor 2a)
- ccn4b (cellular communication network factor 4b)
- agr1 (anterior gradient 1)
- txndc12 (thioredoxin domain containing 12 (endoplasmic reticulum))
